Organism: Canis lupus familiaris
Source: Gene Ontology annotations
Aspect: biological process
Evidence codes: IEA electronic annotation

Genes annotated directly (3):
- EPHX2: involved in, IEA
- EPHX3: involved in, IEA
- EPHX1: involved in, IEA

Further genes annotated to more specific terms (1):
- ALOX5 (arachidonate 5-lipoxygenase)

GO term: epoxide metabolic process
The chemical reactions and pathways involving epoxides, compounds in which an oxygen atom is directly attached to two adjacent or non-adjacent carbon atoms of a carbon chain or ring system; thus cyclic ethers.
Identifier: GO:0097176
Synonyms: epoxide metabolism
Parent terms: is a metabolic process
Child terms with annotated genes: leukotriene A4 metabolic process (1)
